Organism: Homo sapiens
Source: Harmonizome dataset COSMIC Cell Line Gene CNV Profiles
Set type: cell line
Association: gene-cell line associations by copy number variation of gene across cell lines
Measurement: copy number variation by microarray

High copy number (215):
ABHD4, GZMB, DAD1, STXBP6, SCFD1, LOC100506071, COCH, LCE5A, PNN, MIR624, GEMIN2, TRAPPC6B, EGLN3, FOXG1, AP4S1, MIA2, CRCT1, CFL2, SEC23A, PRKD1, LINC01551, CRNN, STRN3, HECTD1, LCE6A,
LINC00639, MIR548AI, EAPP, IGBP1P1, BAZ1A, SPTSSA, FLG2, LCE3A, LCE3E, SNX6, SRP54, S100A11, LCE1F, S100A10, FAM177A1, FLG, KPRP, LCE1B, IVL, MRPL9, SPRR3, LCE1C, LCE1A, THEM4, THEM5,
LCE3D, CLEC14A, SNX27, LINGO4, TCHH, SSTR1, CELF3, TCHHL1, LCE4A, LOC100132111, SPRR1A, TDRKH, PPP2R3C, PSMA6, SPRR1B, PRORP, KPLCE, LCE2A, OAZ3, RIIAD1, SPRR2D, LCE2C, LCE2B, RPTN, LCE2D,
C2CD4D, SMCP, RORC, HEATR5A, RAB13, LELP1, FOXA1, CREB3L4, INTS3, SPRR2E, NUP210L, SPRR2F, DENND4B, SLC39A1, SPRR2G, GPR33, RPS27, AKAP6, SPRR2B, NFKBIA, MIR4503, PRR9, LORICRIN, SPRR4, CRTC2,
JTB, GATAD2B, HRNR, SPRR2C, SLC27A3, DTD2, S100A7, S100A14, S100A3, RALGAPA1, NUBPL, S100A13, S100A7P3, LINC00609, SPRR2A, S100A16, ARHGAP5, S100A12, ILF2, S100A6, SNAPIN, PGLYRP4, S100A4, S100A5, S100A8,
S100A9, S100A7A, PGLYRP3, S100A1, S100A2, NPR1, INSM2, BRMS1L, PTCSC3, ARHGAP5-AS1, CHTOP, TTC6, MIR554, NKX2-1, NKX2-8, CGN, MIPOL1, PAX9, SLC25A21-AS1, TUFT1, TNFAIP8L2-SCNM1, RFX5, MBIP, LYSMD1, SELENBP1,
TIPE2, SFTA3, SCNM1, PIP5K1A, SETDB1, PI4KB, TMOD4, VPS72, MLLT11, PSMB4, CDC42SE1, CERS2, SEMA6C, PSMD4, POGZ, ZNF687, C1orf56, GABPB2, ANXA9, SLC25A21, MINDY1, PRUNE1, BNIPL, RPRD2, ARNT,
CTSK, CTSS, TARS2, GOLPH3L, ECM1, ENSA, FALEC, HORMAD1, DPPA3, MCL1, ADAMTSL4, MIR4257, TPCN2, FADD, MIR548K, PPFIA1, MYEOV, CTTN, FGF3, ANO1, FGF4, CCND1, FGF19, LTO1, TRDC,
PABPC5, TGIF2LX, TRAC, TRD, TRA, PPIAL4E, PPIAL4F, LOC388692, FBXO33, LOC645166, LOC100288846, LCE1E, LCE1D, NPAS3, SHANK2

Low copy number (478):
XIST, JPX, TSIX, FTX, GJB1, FAM226B, ITGB1BP2, GDPD2, PDZD11, CHIC1, SNX12, MIR676, NALF2, EDA, AWAT1, LINC00269, PABPC1L2A, AWAT2, DGAT2L6, FAM236A, OGT, PHKA1, INGX, PBDC1, CXCR3,
TEX11, PABPC1L2B, ARR3, MAP2K4P1, GCNA, DLG3, ZMYM3, NAP1L6P, OTUD6A, BCYRN1, P2RY4, FOXO4, NAP1L2, DMRTC1, SLC7A3, NONO, KIF4A, PJA1, TAF1, CDX4, RAB41, IGBP1, IL2RG, MIR384, TAF9B,
NLGN3, CYSLTR1, MAGEE1, CXorf65, MED12, P2RY10, TBX22, MIR4328, PGK1, ITM2A, PIR-FIGF, RTL3, PIR, VEGFD, ASB11, PIGA, LPAR4, PGAM4, GPR174, ATP7A, FGF16, COX7B, PAGE3, UBQLN2, SH3BGRL,
ALAS2, MIR4536-1, KLF8, MTRNR2L10, MAGT1, MAGEH1, USP51, APEX2, HMGN5, PAGE5, PAGE2, TRO, UQCRBP1, VCF2, PFKFB1, FOXR2, PAGE2B, ATRX, ARSL, ARSD, GYG2, XG, PPP1R2C, NF1, RHD,
MIR223, VSIG4, EDA2R, MSN, HEPH, ZC3H12B, LAS1L, FRMD8P1, ZC4H2, EFNB1, MIR1468, GTPBP6, LINC00102, DHRSX, SLC25A6, ZBED1, AKAP17A, SHOX, P2RY8, ASMT, CD99P1, PLCXD1, LINC00685, AR, ASMTL-AS1,
CRLF2, OPHN1, ASMTL, MIR3690, CSF2RA, CD99, IL3RA, TRAPPC2, GEMIN8, FRMPD4, RAB9A, MSL3, STARD8, EGFL6, TMSB4X, YIPF6, TLR7, TLR8, PRPS2, TLR8-AS1, ATXN3L, TCEANC, PPP2R3B, SSX3, TENT5D,
OFD1, SSX1, FAM9C, ZRSR2, SSX9P, FTSJ1, CLTRN, CA5BP1, GRPR, SSX5, SSX4B, REPS2, BRWD3, ASB9, RBBP7, NR0B1, MAGEB17, PDHA1, AMER1, BMX, MAGEB2, MAGEB3, MAGEB1, SCML1, MAP3K15,
RAI2, ACE2, MAGEB4, CA5B, ARHGEF9, GPM6B, SLC38A5, FTHL17, INE2, ZXDB, TXLNG, S100G, GAGE12D, FANCB, GAGE12F, ARAF, SAT1, SNORA11C, GAGE2D, PPP4R3C, GAGE12J, YY2, GAGE13, SMS, ZNF81,
ZNF157, HCCS, MAGED1, CTPS2, ZNF41, SYAP1, GAGE8, FAM9A, FAM9B, MTMR8, PTCHD1, ADGRG2, EBP, ACOT9, BEND2, GAGE2C, ANOS1, TBC1D25, GAGE2B, ZXDA, GAGE2E, RGN, PORCN, CFP, MIR4769,
NHS, MIR4768, AP1S2, GSPT2, CENPVL1, ASB12, GK, GAGE2A, TIMP1, PRDX4, GLRA2, SYN1, MOSPD2, CBLL2, NDUFB11, ELK1, GAGE1, GAGE4, MBTPS2, RPL9, CHM, FAAH2, SMC1A, RIBC1, RPS6KA3,
HSD17B10, MAP7D2, GNL3L, MIRLET7F2, SCARNA9L, MIR98, POU3F4, EIF1AX, ERAS, RRAGB, MAGEB6, RBM10, CXXC1P1, TIMM17B, IL1RAPL1, MED14, LOC100132831, MIR222, ATP6AP2, MAGEB5, TAB3, GATA1, DDX3X, PCSK1N, SLC35A2,
CACNA1F, PIM2, USP27X, VCX3B, GPKOW, PRICKLE3, PHKA2, ARHGAP6, CXorf38, MAGIX, PPP1R3F, AMELX, USP11, INE1, UBA1, NYX, SCML2, WDR13, PHEX-AS1, LOC392452, PHKA2-AS1, ITIH6, FAM47B, MAGED4B, EIF2S3,
WDR45, PAGE4, TASL, PAGE1, LOC729609, FOXP3, CCDC22, PRAF2, DCAF8L2, DCAF8L1, KLHL15, ZFX-AS1, HDAC6, PQBP1, MAGED2, CDK16, MIR221, USP27X-DT, CXorf58, PHEX, SYP, MPC1L, PLP2, PDK3, RBM3,
MIR23C, APOO, SUPT20HL1, ZNF182, UXT, GAGE10, SUPT20HL2, SNORA11, ZNF711, GPR173, POF1B, TSPYL2, DACH2, SPIN2B, SPIN2A, XAGE2, RPS6KA6, SSX7, SSX8P, FAM156B, SATL1, XAGE1B, UBE2DNL, XAGE3, FGD1,
HUWE1, SPIN4, TSR2, TFE3, ZNF674-AS1, SPANXN5, GLOD5, LOC389906, MIR188, CHST7, BCLAF3, MIR500B, LINC01545, SMPX, SSX2B, ARX, VENTXP1, MIR660, BMP15, SH3KBP1, MIR500A, LOC100288814, TSPAN7, CCDC120, MIR4770,
SRPX, CFAP47, DYNLT3, GRIPAP1, OTUD5, KCND1, USP9X, MIR502, NUDT11, CLCN5, MIR362, MIR501, ZFX, RS1, NUDT10, CCNB3, PPEF1, WWC3, SYTL5, MID1IP1, CLCN4, AKAP4, SSX2, MIR532, ZNF674,
DDX53, XAGE5, MAGEB10, MAGEB18, KRABD4, RPGR, SUV39H1, MAGEB16, WAS, DGKK, CPXCR1, FAM156A, HDX, SPIN3, IQSEC2, APOOL, CYLC1, LANCL3, KDM5C, KLHL4, PRRG1, RP2, GPR34, SNORA11D, NLGN4X,
PRKX, MAGED4, CYBB, ARSF, SHROOM4, ARSH, MXRA5, TMEM47, CDKL5, NDP, GPR82, PCYT1B, LINC01546, SLC9A7, VCX3A, XK, OTC, SCARNA23, KLHL34, BCOR, SHROOM2, FAM47A, POLA1, FUNDC1, TBL1X,
EFHC2, SPACA5, GPR143, ZNF630, CNKSR2, SSX6P, FTHL18P, MAOA, VCX2, WNK3, MIR651, PHF8, FAM120C, MAOB, CASK, PNPLA4, VCX, FAM47C, DUSP21, DIPK2B, MID1, KDM6A, FAM86DP, MIR4767, PUDP,
DMD, STS, ALG1L2

Gene list: NCI-H3122
cell line derived from lung (Catalogue of Somatic Mutations In Cancer)
